Organism: Homo sapiens
Source: GenCC gene-disease validity submissions

Genes (1):
- EXTL3 (exostosin like glycosyltransferase 3): strong (autosomal recessive, Labcorp Genetics (formerly Invitae)) PMID:28132690 PMID:28148688; strong (autosomal recessive, G2P) PMID:28132690; strong (autosomal recessive, PanelApp Australia) PMID:28132690 PMID:28148688; moderate (autosomal recessive, ClinGen) PMID:28132690 PMID:28148688

Disease: immunoskeletal dysplasia with neurodevelopmental abnormalities
Identifier: MONDO:0044312
